mRNA Editing
Rattus norvegicus, Reactome, Enrichment Map gene sets

Identifier: R-RNO-75072.1
Note: members projected from human orthologs

Genes (7):
A1cf Adar Adarb1 Apobec1 Apobec2 Apobec3 Apobec4
